# palmitoyl-(protein) hydrolase activity (GO:0008474)

Organism: Mus musculus
Source: miEAA, GO Annotations indirect mature

microRNAs (18):
- mmu-miR-362-5p
- mmu-miR-9-5p
- mmu-miR-129-1-3p
- mmu-miR-5101
- mmu-miR-26a-5p
- mmu-miR-3085-3p
- mmu-miR-3087-3p
- mmu-miR-7b-5p
- mmu-miR-19b-3p
- mmu-miR-541-5p
- mmu-miR-3064-5p
- mmu-miR-451a
- mmu-miR-3093-3p
- mmu-miR-1896
- mmu-miR-223-3p
- mmu-miR-129-2-3p
- mmu-miR-3470b
- mmu-miR-340-5p
